Organism: Rattus norvegicus
Source: Reactome, Enrichment Map gene sets
Note: members projected from human orthologs

Genes (45):
Hras, Pdgfb, Nck2, Col4a2, Spp1, Stat3, Pik3r1, Col4a3, Ptpn11, Grb7, Thbs4, Rapgef1, Plat, Thbs2, Src, Col4a1, Grb2, Bcar1, Kras, Pik3r2, Pik3ca, Crkl, Nras, Col4a5, Sos1,
Furin, Pdgfd, Ptpn12, Plcg1, Crk, Rasa1, Pik3cb, Pdgfa, Col4a4, Stat1, Nck1, Stat5b, Plg, Thbs3, Stat5a, Pdgfrb, Stat6, Pdgfra, Thbs1, Pdgfc

Pathway: Signaling by PDGF
Identifier: R-RNO-186797.1
